Cottinella boulengeri: curated Gene Ontology annotations
Source: UniProt-GOA
Evidence codes: ISS sequence or structural similarity

G protein-coupled opsin signaling pathway (biological process, GO:0016056)
- rho (Rhodopsin): involved in, ISS

absorption of visible light (biological process, GO:0016038)
- rho: involved in, ISS

transducin-mediated opsin signaling pathway (biological process, GO:0141190)
- rho: involved in, ISS

membrane (cellular component, GO:0016020)
- rho: located in, ISS

photoreceptor disc membrane (cellular component, GO:0097381)
- rho: located in, ISS

plasma membrane (cellular component, GO:0005886)
- rho: located in, ISS

11-cis retinal binding (molecular function, GO:0005502)
- rho: enables, ISS

G protein-coupled photoreceptor activity (molecular function, GO:0008020)
- rho: enables, ISS
